Phenotype: AWC odorant chemotaxis defective
Species: Caenorhabditis elegans
Database: WormBase phenotype annotations
Description: In C. elegans, this is characterized by the failure to move towards typically attractive volatile organic molecules sensed by the AWC compared to control.
Identifier: WBPhenotype:0001060
Parent terms: is a odorant positive chemotaxis defective
Child terms with annotated genes: benzaldehyde chemotaxis defective (16)

Genes whose perturbation gives this phenotype (7):
- daf-7 (Dauer larva development regulatory growth factor daf-7): (allele) WBPaper00061174
- exp-1 (Gamma-aminobutyric acid receptor exp-1): (allele) WBPaper00061174
- gcy-28 (Receptor-type guanylate cyclase gcy-28): (allele) WB:WBVar00251299; (allele) WB:WBVar00251814
- let-60 (Ras protein let-60): (allele) WBPaper00003955
- lin-45 (Raf homolog serine/threonine-protein kinase): (allele) WBPaper00003955
- mek-2 (Dual specificity mitogen-activated protein kinase kinase mek-2): (allele) WBPaper00003955
- str-2 (Serpentine receptor class r-10): (allele) WBPaper00061174

Further genes annotated to more specific terms (16):
- odr-2 (Homolog of Odr-2 (Two);Protein quiver;Protein sleepless)
- odr-3 (Guanine nucleotide-binding protein alpha-17 subunit)
- odr-5
- odr-1 (guanylate cyclase)
- daf-25 (Dauer abnormal formation protein 25)
- Y48G1A.8
- kap-1 (Kinesin-associated protein)
- odr-6
- gpc-1 (Guanine nucleotide-binding protein subunit gamma)
- daf-10 (Intraflagellar transport protein 122 homolog)
- gpc-2 (G protein gamma domain-containing protein)
- egl-32
- odr-4 (Odorant response abnormal protein 4)
- daf-11 (Receptor-type guanylate cyclase daf-11;guanylate cyclase)
- tax-4 (Cyclic nucleotide-gated channel)
- che-3 (Cytoplasmic dynein 2 heavy chain 1)
